# microglia differentiation

Organism: Rattus norvegicus
Source: Gene Ontology annotations
Aspect: biological process
Evidence codes: ISO sequence orthology; ISS sequence or structural similarity

The process in which a relatively unspecialized cell acquires specialized features of a microglial cell. Microglia are glial cells that act as the immune cells of the central nervous system. They form part of the supporting structure of this system.

Genes annotated directly (4):
- Nr3c1 (nuclear receptor subfamily 3, group C, member 1): involved in, ISO
- Vps54 (VPS54 subunit of GARP complex): involved in, ISO
- Qki (QKI, KH domain containing RNA binding): involved in, ISS; ISO
- Enpp1 (ectonucleotide pyrophosphatase/phosphodiesterase 1): involved in, ISO

Genes annotated directly: acts upstream of or within, ISO (9):
- Ndp (norrin cystine knot growth factor NDP)
- Naglu (N-acetyl-alpha-glucosaminidase)
- Vps13a (vacuolar protein sorting 13 homolog A)
- Crb1 (crumbs cell polarity complex component 1)
- Mfsd8 (major facilitator superfamily domain containing 8)
- Gba1 (glucosylceramidase beta 1)
- Ccdc39 (coiled-coil domain 39 molecular ruler complex subunit)
- Tlr4 (toll-like receptor 4)
- Myd88 (MYD88, innate immune signal transduction adaptor)

Further genes annotated to more specific terms (6):
- App (amyloid beta precursor protein)
- Nrros (negative regulator of reactive oxygen species)
- Tlr2 (toll-like receptor 2)
- Csf1r (colony stimulating factor 1 receptor)
- Itgam (integrin subunit alpha M)
- Tspan2 (tetraspanin 2)

Identifier: GO:0014004
Synonyms: microglial cell differentiation
Parent terms: is a glial cell differentiation; is a macrophage differentiation; part of central nervous system development
Child terms with annotated genes: microglia development (6)
